# HOXB13 (homeobox B13)

Organism: Homo sapiens
Source: RegNetwork

Targets (6):
- AKR1B1 (aldo-keto reductase family 1 member B)
- AR (androgen receptor)
- AREG (amphiregulin)
- MEIS1 (Meis homeobox 1)
- TCF4 (transcription factor 4)
- TCF7L2 (transcription factor 7 like 2)
